Organism: Homo sapiens
Source: Harmonizome dataset PFOCR Pathway Figure Associations 2024
Set type: pathway
Association: protein-pathway associations extracted from figures in published literature
Measurement: association by literature curation

Genes (26):
- BAD (BCL2 associated agonist of cell death)
- BCR (BCR activator of RhoGEF and GTPase)
- CD14 (CD14 molecule)
- CD19 (CD19 molecule)
- CD37 (CD37 molecule)
- DAXX (death domain associated protein)
- ECSIT (ECSIT signaling integrator)
- EIF4B (eukaryotic translation initiation factor 4B)
- EIF4E (eukaryotic translation initiation factor 4E)
- ELK1 (ETS transcription factor ELK1)
- FAS (Fas cell surface death receptor)
- GCK (glucokinase)
- GRB2 (growth factor receptor bound protein 2)
- MAX (MYC associated transcriptional regulator X)
- MDM2 (MDM2 proto-oncogene)
- MPI (mannose phosphate isomerase)
- MYB (MYB proto-oncogene, transcription factor)
- NLK (nemo like kinase)
- PTEN (phosphatase and tensin homolog)
- RBL2 (RB transcriptional corepressor like 2)
- RHEB (Ras homolog, mTORC1 binding)
- SRF (serum response factor)
- SYK (spleen associated tyrosine kinase)
- TNF (tumor necrosis factor)
- TRADD (TNFRSF1A associated via death domain)
- TSC2 (TSC complex subunit 2)

Gene list: PMC10996135__F6
Distribution of common targets in the two most associated pathways (Pathway Figure Optical Character Recognition, )
Study: PMC10996135
Link: https://pfocr.wikipathways.org/figures/PMC10996135__F6.html
